H3K27me3_H9
Homo sapiens, Harmonizome dataset Roadmap Epigenomics Histone Modification Site Profiles

Set type: histone modification site profile
Association: gene-histone modification site profile associations by modification of histone near gene in cell or tissue
Measurement: histone DNA-binding by ChIP-seq

Genes (1208):
ATP1B2, CAMK2B, FRG1BP, SLC30A10, FOXJ1, TWIST2, RGS22, XYLT1, PTPRR, FGF11, CIDEA, PRPH, POU2F2, TMEM176B, BLVRA, NHLRC1, WNK4, P2RX5-TAX1BP3, HCRTR2, NPPC, AA06, COL14A1, ECEL1P2, LCLAT1, ARMC3,
TFPI2, ADARB2, SDC3, EDN3, TNFRSF11A, NBL1, TNFRSF1B, TMEM179, LINC03042, NPBWR1, WDR73, LGR5, MIR193A, SCGB1B2P, HR, APC2, MKX, MET, GJA3, SLC27A2, ABCA1, CBR3, PLLP, NR1H3, TLR5,
PGM5, DMTN, KCNA5, DISP2, RAB29, CCDC50, PIEZO2, ARHGAP40, GAS6, BLVRB, PAK6-AS1, ACP7, EYA4, COCH, FOXP2, VMO1, DSC3, PPM1F, STAMBPL1, CALCB, ST8SIA2, DBNDD2, C10orf71, CADM4, LHX2,
NSG1, RGS9BP, NAP1L5, MIR155HG, SRPRA, RACK1, RASSF6, LHCGR, GPR162, BMP3, LRFN5, HSF4, ACTC1, KCNK6, TACC1, FSTL4, LOC100133461, MIR135B, GJB5, ENOX1, SARM1, CMTM8, NFKB1, MAP3K5, RELN,
C2CD4B, TMEM213, ERVMER34-1, PPP1R3B, ARL10, CD40, KCNJ3, ANKRD27, MSLNL, COLCA1, WNT11, RAMP3, NEURL1, PGF, DNAH2, SERTM1, SLC6A3, SBSN, RNF145, TBXT, ESYT3, CD2BP2, NEU4, SMC1B, DPYS,
SORBS3, CCND1, MIR500B, NUDT19, MAN2A2, C9orf50, WNT1, OVOL1, FLT4, ADAMTSL4, TMEM248, NKAIN3, DENND5B, PPP3CC, COL9A3, ARHGDIG, NKX6-2, ISM2, FOXN4, FRMD3, ALKBH2, NPTX1, ANXA2R, GLIS3, HTR1E,
RSPO1, PRRG4, INSM1, FOXRED1, IDUA, MIR1247, CFAP97D1, THBS4, CACNG3, VAT1L, LINC00475, MEOX2, SEMA6C, CXCR4, TRIM54, PTPRN2, CWH43, P3H2, ASIC4, METTL24, FSTL3, KNCN, DLL1, C15orf61, LILRB2,
EGFR, ERICH3, LMO1, GXYLT2, MLKL, NAV1, H1-0, LOC143188, FRRS1L, LGR6, MANEAL, B4GALNT2, MAOA, CAPN8, TRPC3, SYT6, IL15, TMEM108, ASCL4, ANXA3, B3GALNT1, FLJ36777, NKX2-8, RRAD, PTGER3,
DHRS7, KIAA1217, CPE, LAD1, RERG, LRRC8E, RNF32, ITGA2B, WNT2, KCNT1, RAB34, TXNRD3, TMEM163, NTN3, PRRX2, DMRTA2, VASH1, PRRT4, LOC100506368, RARB, G0S2, TMPRSS13, CCN3, GABRG3, GEM,
DDX25, TEX30, FXYD6, C18orf63, NID2, GLIPR2, MFSD2A, FAS, ALPI, PIGZ, FBN2, ABCB4, TCEAL2, TACR1, CLIP4, ABCC4, ARPIN, FAIM2, KLHL33, PTCH1, NEK3, HSD52, GREM1, GFRA3, CADM3,
PCSK9, AK8, MCMDC2, PPP1R3G, GDF10, OLFML2B, GRM6, ANKRD20A8P, MYH11, CD3G, PRSS12, ITGB7, DCANP1, RBP1, PLAU, DES, SLC4A4, LAMA4, CST11, KCNA1, ATOH7, KRT36, MIR3150A, ZFYVE27, CCDC78,
P2RX5, NEK5, CPED1, HCRTR1, RTL4, HS3ST3B1, CREG2, SKAP1, PYDC1, MAGI2, NPSR1, HTR6, MINAR1, FOXG1, PARP15, CYP7B1, GGT7, DOC2A, ST8SIA5, CARTPT, FBN1, VAMP5, HTR1A, SLC6A4, CRYM,
DCAF12L1, NRIP3, HTATIP2, RAB11FIP4, MIR3150B, GSX2, RHBG, LOC648987, OR4D2, KCP, MARCHF1, CDHR1, P2RX6P, VWA2, TGFB1, DGKG, TRPC4, KCNV1, ATP6V1B1, INSM2, ECRG4, CFAP221, VSIR, CNTNAP5, PDAP1,
RNF149, MGC2889, C3orf80, NTMT2, PTPN5, TNS3, PAQR5, CHST13, APBA1, TMEM74B, ITGA8, LINC01550, CXCL16, RBM20, TMEM198, RIIAD1, KCNE5, FAM13C, NFASC, PAG1, ARFGAP3, LOXL4, NRG1, SVEP1, GPR155,
FXYD6-FXYD2, HBZ, TBX20, MDGA2, MPZL2, HCK, SUSD3, SYBU, PLEKHO2, GPR101, PLCE1, ZNF718, SYTL2, BCAN, TMEM196, PRKCB, NALCN, SMTNL2, KCNJ5, GPAT3, L3MBTL3, GSC, CFD, CES5AP1, ZMYND15,
RAB30, STAC, ABHD6, FAM124A, RASGRP1, C1QTNF4, PPARGC1A, TAFA4, TDRD10, MIR663A, ADCYAP1R1, KCNS2, UTF1, TEX26, PKHD1L1, TCF24, CEMIP, CBLN4, BRINP2, PTGES, MEGF11, PLAGL1, DCHS2, SNORA71C, CCDC177,
CSRP1, SH2D5, CFTR, HAAO, C1QTNF1, RSPO4, RTBDN, PPM1M, NGF, ICAM1, SGCZ, COL24A1, HES2, LOC440461, GRIA4, RARRES2, CLDN1, PAMR1, TIMP3, CMA1, MOGAT1, HK2, C11orf96, DIRAS3, LGALS3,
IRF8, RILPL2, NFATC1, SFRP5, IFT27, RIOX2, SHISAL2A, PROS1, MBNL3, SEPTIN8, FZD1, IL17RB, ENTPD7, MYRIP, KIRREL1, MIR3649, SLC43A1, POU2AF3, ADCY8, FYTTD1, KLF4, PCSK1, NFAM1, DGKI, PLCXD3,
HS3ST1, COL6A5, CHDH, OPA1, SNTB1, MSX1, PM20D2, LRRC56, PPM1L, GPR78, GASK1A, PTGDR, RPS6KA2, DIPK1C, ABCG2, GLRA4, BBS5, MIR3131, TMCO4, ATP8A2, SAMD12-AS1, C5orf52, GLRB, MAOB, SPSB4,
MAPK4, DPY19L2P2, MGC16275, SLC9A2, WLS, LHFPL3, MIR203B, MAP6, APCDD1, FLT3LG, FRZB, ARPIN-AP3S2, BNC1, SBSPON, EPHX4, TSSK3, EXOC3L2, SLC22A3, NPHS2, RBP5, MIR196B, TRPC5, ACADL, OR6B2, ONECUT2,
BMP8B, TMEM51-AS1, CYP4X1, NMBR, S1PR1, FAM184B, PID1, BATF3, CYP2U1, ELAVL3, PRR29, KCNIP2, ZP3, NEFL, SLC16A3, LRRK2, GIMAP2, DMRT1, EEF1A2, IGFBP1, DOCK10, GSC2, DGKZ, SMPDL3A, HES4,
DEUP1, VWA5B2, EPHA3, TTLL13, POFUT4, THPO, NDRG4, SPACA9, DKK2, SVIL, TSPAN33, MRAP2, TIFA, PODN, FREM3, SH2B2, MIR203A, STX1A, MCEMP1, HLTF, SLC9A5, MATN3, CNTN4, C2CD4D, GABRA2,
TMEM38B, PMF1, TNC, CORIN, KANK4, ELMOD1, GAB4, RASL10B, TMEM45B, DOCK8-AS1, JHY, NCMAP, GREB1L, NPNT, GIPC3, KLF5, GPR139, CRHBP, PLAC9, TRHDE, ARRDC2, UPK3A, DAGLA, CDA, GLP1R,
CALHM6, TGFB2, OR7G3, ADGRG6, GCKR, SHISA8, PTGS2, COXFA4L2, STAR, GIPC2, PIGS, LOX, ARHGAP20, NIM1K, DOCK2, REEP1, PRICKLE1, CACNB4, PTPN18, LOC113230, SOWAHA, SRSF12, ST6GALNAC5, SYPL2, MEPCE,
IL20RA, RAB37, PRR18, MT2A, CLEC2L, BEGAIN, C12orf75, F13A1, PLA2R1, RBP7, PLD1, RIBC2, PAK3, ZNF32, DOCK11, DNAH8, CALCR, SFRP4, SCUBE2, CRY2, MIR3621, MC3R, PLAAT5, FOXI2, MIR570,
LOC286189, SLC15A1, CHCT1, ABCC8, ARHGAP29, SPTBN4, RNF32-DT, B3GNT5, ZNF485, PODXL2, PSKH2, NWD2, TBX4, PCGF5, CIART, MIR4743, TSPAN11, MIR4708, HTRA4, COX6C, VWDE, HCG4, ADRA1D, PALM2AKAP2, NKAIN1,
ECEL1, SERTAD4, SH3RF3, MOXD1, MLXIPL, FLJ42351, TMEM132C, REM1, GLRA1, EFEMP1, PRXL2A, KCNN1, RTN1, FIBCD1, OR1G1, EVA1C, EVC, KCNK9, RAB11FIP3, AVPR1B, GGACT, MICAL2, GUCY1A1, PRR35, RAMP2,
TMEM121, CKLF-CMTM1, GPC5, LOC643923, OXCT1, APBB1IP, NDNF, C14orf132, OPRM1, TEKT2, PCSK5, FGF18, GPM6A, NPY5R, MALL, CNGA3, EDDM3B, TMEFF2, C1QL3, P2RX4, NIBAN1, SAA3P, DEF6, FLT3, PHLDB1,
MAB21L2, TBC1D30, MUC4, LIN7A, NEXMIF, MITF, GOLGA8B, KCNIP4, DCC, HS3ST2, KLHDC1, SLC26A5, NCR3LG1, NBPF1, IKZF1, HOXB5, CA8, DPYSL3, NECAB1, LOC100422737, GCM2, CCT7, CPNE4, IKZF3, GPX6,
CXCL12, ZFYVE28, ZNF287, DLG5, KIAA1755, CLDN11, DPY19L2P4, PON1, C8orf34, CDH18, PGCKA1, TTC9B, CDH13, SLC46A2, PRG3, SMIM43, PDE3B, TNFRSF8, SRD5A2, OR1I1, PROM1, RET, IL6R, RIPK4, ACTN2,
PCOLCE2, FMOD, MLLT3, MAMDC2, C1QL1, MIR4792, SEMA6D, MIR206, ZCWPW1, GABRE, PLK5, HHIP, DACH2, HRH3, ARHGEF26-AS1, ADAMTS18, GPR149, SLC22A17, TIPE3, TLCD5, CHRNA3, SSBP4, JCAD, ADRB1, VIM,
NKRF, RIC3, MIR4323, TLR2, FAM43A, PLCXD2, SLC6A2, MIR549A, ASXL3, RAB6C, KCNQ5, VIPR2, TTC22, DRC11, NKD1, UCP1, SUSD5, RUBCNL, ITSN2, TTC28, FLVCR2, DLK1, ERICH5, TTPA, VILL,
CD83, SLC16A12, ANK1, C10orf53, SHISA2, ATP8B1, CABP1, CLEC4G, TMEM51, CD47, POPDC3, MIR1258, COMMD3-BMI1, AIFM2, GJB6, CYGB, CCR10, HID1, CRACDL, SYNE1, SLC16A9, EPHA8, LOC100132111, EXO5, CRPPA,
ADCY4, COL12A1, SFTA3, SEPTIN3, MANSC1, CSPG5, CNRIP1, SLC37A2, ZNF800, RBFOX1, CHRNB4, MOGAT2, KLHL35, SEC31B, CDCP1, CENPM, MSX2P1, PDGFRL, NPY4R, IGFBP5, RAB3IP, DHDH, DOC2B, FAM135B, SERPINE3,
LRRC8C-DT, UROD, RTN4RL1, DGKK, SCNN1G, ITGA2, SMIM3, DDHD2, TMEM139, RSPO2, ZC3HAV1, CD300A, SPEF2, ELAPOR1, TAMALIN, NID1, EGFL6, DRD4, CYRIA, ABCA3, FZD4, ROCK1P1, KRT77, CAMK2N2, BICC1,
HAPLN4, SPON1, MIR4520-2, SH2D7, KCNN3, MIR1-1HG, LHX1, LONRF2, AGBL4, MDGA1, CMPK2, SLC6A11, PDZRN3, SLC60A1, SEMA7A, TMEM130, CPLX3, AMPD3, LVRN, FAM47E-STBD1, ALOXE3, INHBB, MT1JP, BHMT, EGFLAM,
SLC38A7, LMX1A, IRAK3, TCHP, GTF3A, NEU1, PIANP, SERPINA1, FAM215A, FMN2, GCH1, CRH, NTN4, ALDH5A1, SP9, NPAS2, CCNA1, NPTX2, ADORA2B, NRG2, SMOC2, KCNA3, GALNT11, LHX9, FAM162B,
TIGIT, HCRT, DPYSL5, SLC7A10, LRRC38, CA7, TNNI3, SLCO5A1, LY6H, TMEM37, GADL1, POMK, CA13, GALNTL6, POU3F2, KIF17, AMER2, HAP1, MPP3, HSPA4L, SNORD117, PSMG4, IL15RA, MEST, HPGD,
GALNT10, JUN, ANKRD34B, ADAMTS5, PRLR, ABCA17P, RPH3A, ABHD15, PYGO1, C1QL2, FAM20A, SCNN1B, NRP1, ABCA2, CKLF, NPFFR1, LBX1, PBX4, EMILIN3, GJA5, XPNPEP1, COL26A1, COX6B2, MTNR1B, CHN2,
ANKRD36BP2, MGAT4A, SLC47A1, NEFH, TTBK1, CPVL, IL12RB2, AKNA, GATA6, SIM2, MATK, CYS1, BMPER, PMF1-BGLAP, TMEM235, COPZ2, HHIPL1, URGCP, LYPD3, NUAK2, SEZ6, SPDYA, PHACTR3, LRP4, ISG20L2,
LUZP2, LOC339529, PSEN2, KLHL1, KCNC4, THBS3, ARHGEF37, CCDC60, MLF1, HIVEP3, RHBDL1, ZFPM2, IL17RD, FAM149A, ITGB8, GAL, LIX1L, MICAL3, SLC35D3, CA3, TNFRSF10C, TICAM1, DDAH1, MFSD2B, OR13J1,
STEAP4, SNORD116-10, FOXQ1, EDN1, MIR137, RASGEF1C, ECHDC2, RETREG1, ETV7, ZG16, APCDD1L, UBE2D4, CTSL, MEDAG, ADCY1, CXCL1, ADAMTSL3, MYRF, SIRPA, ABHD12B, PRR16, AQP11, THRA, NICOL1, PIK3CD,
CES4A, SULF2, DRD1, ACO2, OLIG2, DUSP5, ZNF284, KCTD12, S100A6, SNORD95, RAB6D, LRCH2, KLF1, TNFRSF11B, SNCB, FNDC1, GPX7, CLVS2, MCC, SPHKAP, ATP6V0A4, PLCL1, GHSR, TTYH2, NPHS1,
ZC3HAV1L, ICAM2, ZNF37BP, RUNDC3B, VWA3B, ATP10A, SCRT2, COL8A1, ABCG4, NCAM2, FOXRED2, KLF14, CHL1, PAX1, HS6ST3, LINC00485, MPPED1, TRPA1, OAS3, GRK2, SYT2, ADAM23, PDE1C, VGF, FGF10,
DDIT4L, PEBP4, CES1P1, SLIT2, LRRC8C, FITM2, CIMIP4, BUD31, PXMP4, PDE6B, BMP8A, KCNK15, TRIM66, ZACN, GJB2, RAET1G, GPHA2, MELTF, DENND6B, QPCT, HEPACAM, LDLRAD4, KCNA2, SGK3, SHROOM1,
GRIN3A, GSG1L, SEPT5-GP1BB, F2R, FAM171A1, PACSIN1, FGF5, SYCP1, CALY, SLC10A4, IFIH1, RXRG, KIAA0040, BMP6, SORCS1, CYP19A1, RAX, NOXO1, SLC16A14, GRIN2D, C1orf216, SNORA80B, C1QTNF12, TACR3, ADORA1,
ABCC3, TSPEAR, TMEM119, ARTN, KLK12, SLC22A7, COMMD3, ANKRD18B, CLXN, CPXM2, RGCC, HES3, SLC6A5, TMEM62, LOC100132891, EPHA5, GPR50, CPNE9, ILDR2, GMPR, IGFL3, TMEM151A, CALB2, IL10RA, MMP28,
LOC644189, AKAIN1, PPFIA2, NFATC2, RPP25, ZBTB7C, EMILIN2, CFAP100, XPNPEP2, SHE, GPR88, BNIP3, CTSH, DCLK2, SLC35G2, KCNIP1, CLMB, GALR3, COL5A3, DAAM2, SOD3, PTCH2, BEAN1, GBGT1, INPP4B,
TDRD7, AMPH, ZNF595, CST13P, CTDSP1, TSPAN15, PTCHD4, GAD2
